Relations of Homo sapiens CD3D in MSigDB transcription factor motif sets, through Pathway Commons

CD3D has its expression controlled by KLF12; LEF1; STAT4.